Disease: Neonatal encephalopathy
Species: Homo sapiens
Database: DisGeNET, all sources
UMLS: C0235820
Class: Disease or Syndrome

Score 0.1 to 0.3 (1):
MECP2

Score below 0.1, mostly text-mined (25):
- EPO (erythropoietin)
- KCNQ2 (potassium voltage-gated channel subfamily Q member 2)
- APC (APC regulator of Wnt signaling pathway)
- ATF2 (activating transcription factor 2)
- CSF2 (colony stimulating factor 2)
- F5 (coagulation factor V)
- GFAP (glial fibrillary acidic protein)
- GLS (glutaminase)
- GLUL (glutamate-ammonia ligase)
- GNAO1 (G protein subunit alpha o1)
- IL1RN (interleukin 1 receptor antagonist)
- ITGAM (integrin subunit alpha M)
- LAMC2 (laminin subunit gamma 2)
- NOS1 (nitric oxide synthase 1)
- PROC (protein C, inactivator of coagulation factors Va and VIIIa)
- S100B (S100 calcium binding protein B)
- SCN2A (sodium voltage-gated channel alpha subunit 2)
- CDKL5 (cyclin dependent kinase like 5)
- TLR4 (toll like receptor 4)
- UCHL1 (ubiquitin C-terminal hydrolase L1)
- VEGFA (vascular endothelial growth factor A)
- CUL4B (cullin 4B)
- LIAS (lipoic acid synthetase)
- CLPB (ClpB family mitochondrial disaggregase)
- LIPT2 (lipoyl(octanoyl) transferase 2)
